# cerebral cortex (part 9 of 12)

Organism: Mus musculus
Source: Alliance of Genome Resources curated wild-type expression
Aspect: anatomical structure
Further genes annotated only to more specific terms: 1659

Genes expressed here, continued:
- Pisd: (TS22, RNA in situ) PMID:14681479; (TS28, RNA in situ) PMID:16602821
- Pithd1: (TS23, RNA in situ) PMID:16919471
- Pitpnc1: (TS28, RNA in situ) PMID:12562526; (TS28, RNA in situ) PMID:16602821
- Pitpnm1: (TS28, RNA in situ) PMID:12562526; (TS28, RNA in situ) PMID:16602821; 1 more
- Pitpnm2: (TS28, RNA in situ) PMID:12562526; (TS28, RNA in situ) PMID:16602821
- Pitx1: (TS22, RNA in situ) PMID:14681479
- Piwil2: (TS27, RNA in situ) PMID:16033648; (TS21, RNA in situ) PMID:16033648
- Pkd1: (TS28, knock-in reporter) PMID:24194600; (TS28, RNA in situ) PMID:16602821
- Pkd2: (TS28, RNA in situ) PMID:16602821
- Pkia: (TS22, RNA in situ) PMID:14681479; (TS28, RT-PCR)
- Pkib (protein kinase inhibitor beta, cAMP dependent, testis specific): (TS28, RT-PCR)
- Pklr: (TS22, RNA in situ) PMID:14681479; (TS25, RT-PCR) PMID:27215380
- Pkm: (TS28, western) PMID:25261685; (TS22, RNA in situ) PMID:14681479
- Pkmyt1: (TS22, RNA in situ) PMID:30635555
- Pkn1: (TS28, knock-in reporter) PMID:24194600
- Pknox1: (TS21, RNA in situ) PMID:15618518
- Pkp4: (TS28, knock-in reporter) PMID:24194600
- Pla2g10: (TS22, RNA in situ) PMID:14681479
- Pla2g12a (phospholipase A2, group XIIA): (TS22, RNA in situ) PMID:14681479
- Pla2g15: (TS22, RNA in situ) PMID:14681479
- Pla2g2c: (TS28, RT-PCR)
- Pla2g2e: (TS22, RNA in situ) PMID:14681479
- Pla2g2f: (TS22, RNA in situ) PMID:14681479
- Pla2g4c: (TS28, RNA in situ) PMID:16602821
- Pla2g4e: (TS22, RNA in situ) PMID:14681479
- Pla2g5: (TS22, RNA in situ) PMID:14681479
- Pla2g7: (TS22, RNA in situ) PMID:14681479
- Pla2r1 (phospholipase A2 receptor 1): (TS28, RNA in situ) PMID:16602821
- Plag1: (TS20, RNA in situ) PMID:16193498; (TS27, RNA in situ) PMID:16193498
- Plagl1: (TS27, immunohistochemistry) PMID:16193498; (TS27, RNA in situ) PMID:16193498; 9 more
- Plagl2: (TS21, RNA in situ) PMID:15618518; (TS27, RNA in situ) PMID:16193498
- Plcb1: (TS28, RT-PCR); (TS22, RNA in situ) PMID:14681479
- Plcb3: (TS22, RNA in situ) PMID:14681479
- Plcb4: (TS22, RNA in situ) PMID:14681479
- Plcd3: (TS28, western) PMID:21187285; (TS22, RT-PCR) PMID:21187285; 4 more
- Plcd4: (TS28, knock-in reporter) PMID:24194600
- Plce1: (TS28, immunohistochemistry) PMID:12752375
- Plcg1: (TS28, RT-PCR); (TS22, RNA in situ) PMID:14681479
- Plch1: (TS28, RNA in situ) PMID:15226823
- Plcl1: (TS22, RNA in situ) PMID:14681479
- Plcl2 (phospholipase C-like 2): (TS28, RNA in situ) PMID:22623674; (TS22, RNA in situ) PMID:14681479
- Plcxd2: (TS22, RNA in situ) PMID:14681479; (TS28, RNA in situ) PMID:16602821
- Plcz1: (TS22, RNA in situ) PMID:14681479
- Pld1: (TS22, RNA in situ) PMID:14681479
- Pld2 (phospholipase D2): (TS22, RNA in situ) PMID:14681479
- Pld3: (TS22, RNA in situ) PMID:14681479
- Plekha3: (TS28, knock-in reporter) PMID:24194600
- Plekhb1: (TS28, RNA in situ) PMID:16602821
- Plekhg1 (pleckstrin homology and RhoGEF domain containing G1): (TS28, RT-PCR) PMID:30578296
- Plk1: (TS23, RT-PCR) PMID:30626697; (TS28, immunohistochemistry) PMID:36067731; 6 more
- Plk2: (TS22, RNA in situ) PMID:14681479
- Plk3: (TS21, RNA in situ) PMID:15890332; (TS28, RNA in situ) PMID:16602821
- Plk5: (TS28, western) PMID:21245385; (TS28, RNA in situ) PMID:21245385
- Plod1: (TS22, RNA in situ) PMID:14681479
- Plod2 (procollagen lysine, 2-oxoglutarate 5-dioxygenase 2): (TS22, RNA in situ) PMID:14681479
- Plp1: (TS22, RNA in situ) PMID:14681479; (TS28, immunohistochemistry) PMID:12966208; 4 more
- Plp2: (TS28, RNA in situ) PMID:16602821
- Plpp1: (TS22, RNA in situ) PMID:14681479
- Plpp3: (TS22, RNA in situ) PMID:14681479; (TS28, knock-in reporter) PMID:24194600; 1 more
- Plppr1: (TS23, RNA in situ) PMID:16144631; (TS22, RNA in situ) PMID:16144631; 2 more
- Plppr4: (TS22, RNA in situ) PMID:33798452
- Plppr5: (TS27, western) PMID:35496908; (TS22, western) PMID:35496908; 3 more
- Plut: (TS28, RT-PCR) PMID:23040067
- Plxdc2: (TS21, RT-PCR) PMID:27224923
- Plxna1: (TS28, RNA in situ) PMID:16602821; (TS27, RNA in situ) PMID:15618518
- Plxna3: (TS22, RNA in situ) PMID:14681479; (TS28, RNA in situ) PMID:16602821
- Plxna4: (TS22, RNA in situ) PMID:30635555
- Plxnb1 (plexin B1): (TS22, RNA in situ) PMID:14681479; (TS22, RNA in situ) PMID:24572910; 2 more
- Plxnb2: (TS22, RNA in situ) PMID:24572910; (TS22, RNA in situ) PMID:14681479; 2 more
- Plxnc1: (TS28, RNA in situ) PMID:16602821; (TS21, RNA in situ) PMID:15618518; 1 more
- Plxnd1 (plexin D1): (TS22, RNA in situ) PMID:12412018; (TS24, RNA in situ) PMID:12412018
- Pmaip1: (TS20, RT-PCR) PMID:38459149
- Pmel: (TS22, RNA in situ) PMID:14681479
- Pmepa1: (TS28, knock-in reporter) PMID:24194600
- Pml: (TS28, RT-PCR)
- Pmm1: (TS25, RNA in situ) PMID:16115222; (TS27, immunohistochemistry) PMID:16115222; 2 more
- Pmm2: (TS25, RNA in situ) PMID:16115222; (TS27, immunohistochemistry) PMID:16115222; 2 more
- Pmpcb: (TS28, knock-in reporter) PMID:24194600
- Pms1: (TS21, RNA in situ) PMID:15618518
- Pnck: (TS22, RNA in situ) PMID:14681479; (TS28, RNA in situ) PMID:10673339; 1 more
- Pnkd: (TS28, RNA in situ) PMID:16602821
- Pnkp: (TS23, western) PMID:26290337; (TS28, western) PMID:26290337
- Pnliprp1: (TS22, RNA in situ) PMID:14681479
- Pnmt: (TS28, knock-in reporter) PMID:24194600
- Pnn: (TS24, RNA in situ) PMID:16427813; (TS21, RNA in situ) PMID:16427813; 2 more
- Pno1 (partner of NOB1 homolog): (TS21, RNA in situ) PMID:16033648; (TS27, RNA in situ) PMID:16033648
- Pnoc: (TS28, RNA in situ) PMID:16602821; (TS28, RT-PCR); 1 more
- Pnp: (TS22, RNA in situ) PMID:14681479
- Pnpla6: (TS28, RNA in situ) PMID:10640712
- Pnpo: (TS22, RNA in situ) PMID:14681479
- Pnpt1 (polyribonucleotide nucleotidyltransferase 1): (TS27, RNA in situ) PMID:16033648; (TS21, RNA in situ) PMID:16033648
- Pnrc1: (TS22, RNA in situ) PMID:14681479
- Podn: (TS28, knock-in reporter) PMID:24194600
- Podxl: (TS24, RNA in situ) PMID:15661640; (TS26, RNA in situ) PMID:15661640; 2 more
- Podxl2: (TS26, RNA in situ) PMID:15953540
- Pofut2: (TS22, RNA in situ) PMID:14681479
- Pofut3: (TS28, RNA in situ) PMID:16602821
- Pogz: (TS25, immunohistochemistry) PMID:40967226; (TS25, immunohistochemistry) PMID:31430754; 2 more
- Pola2: (TS22, RNA in situ) PMID:14681479
- Pold1: (TS22, RNA in situ) PMID:14681479
- Pold2: (TS28, knock-in reporter) PMID:24194600
- Pold3: (TS28, RNA in situ) PMID:16602821; (TS22, RNA in situ) PMID:14681479
- Poldip3: (TS28, RNA in situ) PMID:15226823
- Pole: (TS22, RNA in situ) PMID:14681479
- Pole3: (TS21, RNA in situ) PMID:15618518; (TS22, RNA in situ) PMID:14681479; 1 more
- Pole4: (TS22, RNA in situ) PMID:14681479
- Polr1a: (TS22, RNA in situ) PMID:14681479; (TS28, knock-in reporter) PMID:24194600
- Polr1b (polymerase (RNA) I polypeptide B): (TS27, RNA in situ) PMID:16033648; (TS22, RNA in situ) PMID:14681479; 1 more
- Polr1c: (TS22, RNA in situ) PMID:14681479
- Polr1d: (TS22, RNA in situ) PMID:14681479
- Polr1e: (TS22, RNA in situ) PMID:14681479
- Polr1g: (TS28, knock-in reporter) PMID:24194600
- Polr2a: (TS22, RNA in situ) PMID:14681479
- Polr2b: (TS22, RNA in situ) PMID:14681479
- Polr2d: (TS22, RNA in situ) PMID:14681479
- Polr2e: (TS22, RNA in situ) PMID:14681479
- Polr2g: (TS22, RNA in situ) PMID:14681479
- Polr2h: (TS22, RNA in situ) PMID:14681479
- Polr2i (polymerase (RNA) II (DNA directed) polypeptide I): (TS22, RNA in situ) PMID:14681479
- Polr2j: (TS22, RNA in situ) PMID:14681479
- Polr2l (polymerase (RNA) II (DNA directed) polypeptide L): (TS22, RNA in situ) PMID:14681479
- Polr3e: (TS22, RNA in situ) PMID:14681479
- Polr3f: (TS22, RNA in situ) PMID:14681479
- Polr3h: (TS22, RNA in situ) PMID:14681479
- Polr3k: (TS28, RNA in situ) PMID:15226823; (TS22, RNA in situ) PMID:14681479
- Pom121: (TS28, knock-in reporter) PMID:24194600
- Pomgnt1: (TS22, RNA in situ) PMID:14681479
- Pomk: (TS26, western) PMID:24925318; (TS23, western) PMID:24925318; 4 more
- Pon2: (TS28, RT-PCR); (TS28, knock-in reporter) PMID:24194600
- Pon3: (TS28, RT-PCR)
- Por: (TS22, RNA in situ) PMID:14681479
- Postn: (TS26, immunohistochemistry) PMID:18040074; (TS28, knock-in reporter) PMID:24194600
- Pot1a: (TS22, RT-PCR) PMID:28437249; (TS26, RT-PCR) PMID:28437249; 4 more
- Pot1b: (TS24, RT-PCR) PMID:28437249; (TS28, RT-PCR) PMID:28437249; 4 more
- Pou3f1 (POU domain, class 3, transcription factor 1): (TS27, RNA in situ) PMID:15618518; (TS22, RNA in situ) PMID:30635555; 9 more
- Pou3f2: (TS26, immunohistochemistry) PMID:25085976; (TS27, immunohistochemistry) PMID:22892427; 5 more
- Pou3f3: (TS25, immunohistochemistry) PMID:11859196; (TS26, immunohistochemistry) PMID:11859196; 9 more
- Pou3f4: (TS28, RNA in situ) PMID:16602821; (TS27, RNA in situ) PMID:15618518; 3 more
- Pou4f1: (TS28, RNase protection) PMID:7904822
- Pou5f1: (TS28, RNA in situ) PMID:16602821
- Pou5f2: (TS21, RNA in situ) PMID:15618518
- Pou6f1: (TS28, RNA in situ) PMID:16602821; (TS28, RNA in situ) PMID:8463278; 2 more
- Ppa1: (TS22, RNA in situ) PMID:14681479
- Ppard: (TS28, knock-in reporter); (TS28, RT-PCR)
- Pparg: (TS28, knock-in reporter) PMID:24194600
- Ppargc1a: (TS20, RT-PCR) PMID:31097699; (TS28, RT-PCR) PMID:29184203; 4 more
- Ppargc1b: (TS20, RT-PCR) PMID:31097699; (TS21, RNA in situ) PMID:16033648; 1 more
- Ppat: (TS22, RNA in situ) PMID:14681479
- Ppcdc (phosphopantothenoylcysteine decarboxylase): (TS22, RNA in situ) PMID:14681479
- Ppfia1: (TS28, western) PMID:21618221; (TS28, RNA in situ) PMID:16602821; 1 more
- Ppfia2: (TS28, immunohistochemistry) PMID:21618221; (TS28, western) PMID:21618221; 2 more
- Ppfia3: (TS28, immunohistochemistry) PMID:21618221; (TS28, western) PMID:21618221
- Ppfia4: (TS28, western) PMID:21618221; (TS28, RNA in situ) PMID:16602821; 1 more
- Ppfibp1: (TS28, RNA in situ) PMID:16602821
- Pphln1: (TS28, knock-in reporter) PMID:19621438
- Ppib: (TS20, RNA in situ) PMID:41825653
- Ppie: (TS21, RNA in situ) PMID:16033648
- Ppih: (TS28, RNA in situ) PMID:16602821
- Ppil4: (TS27, RNA in situ) PMID:16033648; (TS21, RNA in situ) PMID:16033648
- Ppm1e: (TS28, RNA in situ) PMID:16602821
- Ppm1f: (TS28, knock-in reporter); (TS28, RT-PCR)
- Ppm1g (protein phosphatase 1G (formerly 2C), magnesium-dependent, gamma isoform): (TS28, RT-PCR); (TS28, knock-in reporter)
- Ppm1n: (TS28, RNA in situ) PMID:16602821
- Ppox: (TS22, RNA in situ) PMID:14681479; (TS28, RT-PCR)
- Ppp1cc: (TS28, RNA in situ) PMID:16602821
- Ppp1r10: (TS28, RNA in situ) PMID:15226823
- Ppp1r11: (TS28, RNA in situ) PMID:16602821
- Ppp1r13l: (TS24, immunohistochemistry) PMID:37284462; (TS20, immunohistochemistry) PMID:37284462
- Ppp1r14b: (TS27, RNA in situ) PMID:15618518; (TS21, RNA in situ) PMID:15618518
- Ppp1r16b: (TS28, RNA in situ) PMID:16602821
- Ppp1r1b: (TS28, RNA in situ) PMID:16602821; (TS23, immunohistochemistry) PMID:28213137
- Ppp1r26: (TS28, knock-in reporter) PMID:24194600
- Ppp1r35: (TS28, knock-in reporter) PMID:24194600
- Ppp1r9b: (TS28, RNA in situ) PMID:16602821; (TS26, RNA in situ) PMID:14550532; 1 more
- Ppp2ca: (TS22, RNA in situ) PMID:14681479
- Ppp2cb (protein phosphatase 2 (formerly 2A), catalytic subunit, beta isoform): (TS28, RNA in situ) PMID:16602821; (TS28, knock-in reporter) PMID:24194600
- Ppp2r1a: (TS22, RNA in situ) PMID:14681479
- Ppp2r1b: (TS22, RNA in situ) PMID:21862448; (TS22, RNA in situ) PMID:32610082
- Ppp2r2d (protein phosphatase 2, regulatory subunit B, delta): (TS28, RNA in situ) PMID:16602821
- Ppp2r5a: (TS28, RNA in situ) PMID:15095873
- Ppp2r5b: (TS28, RNA in situ) PMID:15095873
- Ppp2r5c: (TS28, RNA in situ) PMID:15095873; (TS28, RNA in situ) PMID:16602821
- Ppp2r5d: (TS28, RNA in situ) PMID:15095873
- Ppp2r5e: (TS28, RNA in situ) PMID:15095873
- Ppp4r1: (TS28, RNA in situ) PMID:16602821
- Ppp4r3a: (TS28, immunohistochemistry) PMID:24209749
- Ppp4r3b: (TS28, RNA in situ) PMID:16602821
- Ppp6c (protein phosphatase 6, catalytic subunit): (TS28, RNA in situ) PMID:16602821
- Ppp6r2 (protein phosphatase 6, regulatory subunit 2): (TS28, RNA in situ) PMID:16602821; (TS28, knock-in reporter) PMID:24194600
- Pprc1: (TS27, RNA in situ) PMID:16033648; (TS21, RNA in situ) PMID:16033648
- Ppt1: (TS28, immunohistochemistry) PMID:27508227; (TS22, RNA in situ) PMID:14681479
- Ppt2: (TS28, knock-in reporter) PMID:24194600
- Pqbp1: (TS26, western) PMID:39037895; (TS21, western) PMID:39037895; 8 more
- Prc1 (protein regulator of cytokinesis 1): (TS27, RNA in situ) PMID:10727870; (TS22, RNA in situ) PMID:14681479
- Prdm1: (TS20, immunohistochemistry) PMID:23048031; (TS20, western) PMID:23048031; 2 more
- Prdm12: (TS22, RNA in situ) PMID:14681479
- Prdm16: (TS22, immunohistochemistry) PMID:27993981; (TS21, RNA in situ) PMID:15618518
- Prdm8: (TS20, RNA in situ) PMID:19050759
- Prdx1: (TS22, RNA in situ) PMID:14681479
- Prdx2: (TS28, RT-PCR); (TS22, RNA in situ) PMID:14681479
- Prdx3: (TS22, RNA in situ) PMID:14681479; (TS28, RT-PCR)
- Prdx5: (TS27, RNA in situ) PMID:15618518; (TS21, RNA in situ) PMID:15618518
- Prdx6: (TS22, RNA in situ) PMID:14681479
- Prdx6b: (TS22, RNA in situ) PMID:14681479
- Preb: (TS27, RNA in situ) PMID:15618518; (TS21, RNA in situ) PMID:15618518
- Prex1: (TS25, RNA in situ) PMID:15858067; (TS22, western) PMID:15858067; 4 more
- Prickle1: (TS27, RNA in situ) PMID:16487141; (TS27, western) PMID:33141892; 4 more
- Prickle2: (TS22, RNA in situ) PMID:34321999; (TS28, RT-PCR) PMID:17868671; 2 more
- Prim1: (TS22, RNA in situ) PMID:14681479
- Prim2: (TS22, RNA in situ) PMID:14681479
- Primpol (primase and polymerase (DNA-directed)): (TS28, knock-in reporter) PMID:24194600
- Prkaa1: (TS28, immunohistochemistry) PMID:10098881
- Prkaa2 (protein kinase, AMP-activated, alpha 2 catalytic subunit): (TS28, knock-in reporter) PMID:24194600; (TS28, immunohistochemistry) PMID:10098881
- Prkab1 (protein kinase, AMP-activated, beta 1 non-catalytic subunit): (TS28, knock-in reporter) PMID:24194600
- Prkab2: (TS28, immunohistochemistry) PMID:10098881; (TS28, knock-in reporter) PMID:24194600
- Prkaca: (TS22, RNA in situ) PMID:14681479; (TS28, RT-PCR)
- Prkacb: (TS28, RT-PCR); (TS22, RNA in situ) PMID:14681479
- Prkag1: (TS28, immunohistochemistry) PMID:10098881
- Prkag2: (TS22, RNA in situ) PMID:14681479; (TS28, immunohistochemistry) PMID:10098881
- Prkar1b: (TS28, RT-PCR); (TS22, RNA in situ) PMID:14681479; 1 more
- Prkar2a: (TS28, RT-PCR)
- Prkar2b: (TS28, RNA in situ) PMID:16602821
- Prkca: (TS28, RNA in situ) PMID:15226823; (TS22, RNA in situ) PMID:14681479; 2 more
- Prkcb: (TS28, RNA in situ) PMID:16602821
- Prkcd: (TS28, RT-PCR); (TS28, RNA in situ) PMID:16602821; 1 more
- Prkce: (TS21, immunohistochemistry) PMID:23639204
- Prkcg: (TS28, RT-PCR)
- Prkch: (TS28, RT-PCR)
- Prkci: (TS24, RNA in situ) PMID:16931174; (TS28, RNA in situ) PMID:15226823; 1 more
- Prkcq (protein kinase C, theta): (TS28, RT-PCR)
- Prkcsh: (TS28, knock-in reporter) PMID:24194600
- Prkcz: (TS28, RNA in situ) PMID:16602821; (TS28, RT-PCR); 2 more
- Prkd1: (TS26, RNA in situ) PMID:16377259; (TS28, RT-PCR)
- Prkd3: (TS28, RNA in situ) PMID:15226823; (TS22, RNA in situ) PMID:14681479
- Prkn: (TS27, RNA in situ) PMID:15063093; (TS27, immunohistochemistry) PMID:15063093; 5 more
- Prkra: (TS27, RNA in situ) PMID:16033648; (TS21, RNA in situ) PMID:16033648
- Prkx: (TS28, RNA in situ) PMID:10729225
- Prmt1 (protein arginine N-methyltransferase 1): (TS27, RNA in situ) PMID:16033648; (TS28, northern) PMID:10848611; 2 more
- Prmt2: (TS22, RNA in situ) PMID:14681479; (TS27, RNA in situ) PMID:16033648
- Prmt3: (TS21, RNA in situ) PMID:16033648; (TS27, RNA in situ) PMID:16033648; 1 more
- Prmt5: (TS21, immunohistochemistry) PMID:23048031; (TS24, RT-PCR) PMID:38459149; 10 more
- Prmt6: (TS21, RNA in situ) PMID:16033648; (TS27, RNA in situ) PMID:16033648; 1 more
- Prmt7: (TS20, immunohistochemistry) PMID:38459149
- Prmt8: (TS27, immunohistochemistry) PMID:19576965; (TS21, RNA in situ) PMID:16033648; 2 more
- Prnd: (TS28, immunohistochemistry) PMID:32895288
- Prnp: (TS21, RNA in situ) PMID:1353438; (TS28, RNA in situ) PMID:16602821; 1 more
- Prodh: (TS28, RT-PCR) PMID:14614146; (TS28, RNA in situ) PMID:16602821
- Prodh2: (TS22, RNA in situ) PMID:14681479
- Prom2: (TS28, knock-in reporter) PMID:24194600
- Prox1: (TS28, RNA in situ) PMID:16602821; (TS28, immunohistochemistry) PMID:37576598
- Prpf18: (TS27, RNA in situ) PMID:16033648; (TS21, RNA in situ) PMID:16033648
- Prpf3: (TS21, RNA in situ) PMID:16033648; (TS27, RNA in situ) PMID:16033648
- Prpf40a: (TS22, RNA in situ) PMID:14681479; (TS28, RNA in situ) PMID:16602821
- Prpf6: (TS28, knock-in reporter) PMID:24194600; (TS21, RNA in situ) PMID:16033648; 1 more
- Prpf8: (TS27, RNA in situ) PMID:16033648; (TS21, RNA in situ) PMID:16033648
- Prps1: (TS25, RT-PCR) PMID:27215380; (TS28, RNA in situ) PMID:16602821
- Prps1l1: (TS25, RT-PCR) PMID:27215380
- Prps2: (TS25, RT-PCR) PMID:27215380; (TS28, RNA in situ) PMID:16602821
- Prr12: (TS28, RNA in situ) PMID:16602821
- Prrt2: (TS28, western) PMID:27052163; (TS26, western) PMID:27052163; 4 more
- Prrx1: (TS21, RNA in situ) PMID:15618518; (TS22, RNA in situ) PMID:14681479
- Prrx2: (TS22, RNA in situ) PMID:14681479
- Prss12: (TS28, knock-in reporter); (TS28, RNA in situ) PMID:10095086; 1 more
- Prss8: (TS28, RT-PCR) PMID:20152175
- Prune1: (TS22, RNA in situ) PMID:17033939; (TS22, RNA in situ) PMID:14681479; 1 more
- Prune2: (TS22, RNA in situ) PMID:14681479
- Psap: (TS22, immunohistochemistry) PMID:15469878; (TS28, RNA in situ) PMID:7992842; 4 more
- Psat1: (TS22, RNA in situ) PMID:14681479
- Psd3: (TS27, RNA in situ) PMID:16707115; (TS28, RNA in situ) PMID:16707115
- Psen1: (TS26, western) PMID:22796216; (TS28, RNA in situ) PMID:16602821; 10 more
- Psen2: (TS20, RT-PCR) PMID:22796216; (TS27, RT-PCR) PMID:22796216; 7 more
- Pskh1: (TS28, knock-in reporter) PMID:24194600
- Psma6: (TS28, RNA in situ) PMID:16602821
- Psmb1: (TS28, RNA in situ) PMID:16602821; (TS23, RNA in situ) PMID:21267068
- Psmb4: (TS22, RNA in situ) PMID:19521500
- Psmc1: (TS28, RT-PCR)
- Psmc3: (TS22, RNA in situ) PMID:14681479
- Psmd11: (TS28, RNA in situ) PMID:15226823
- Psmd5: (TS28, knock-in reporter) PMID:24194600
- Psmg1: (TS28, knock-in reporter) PMID:24194600; (TS28, RNA in situ) PMID:16602821
- Pspc1: (TS27, RNA in situ) PMID:16033648; (TS21, RNA in situ) PMID:16033648
- Psph: (TS22, RNA in situ) PMID:14681479
- Ptbp1: (TS27, RT-PCR) PMID:35253879; (TS21, RT-PCR) PMID:35253879; 3 more
- Ptbp2: (TS21, RNA in situ) PMID:16033648; (TS27, RNA in situ) PMID:16033648; 3 more
- Ptbp3: (TS21, RNA in situ) PMID:16033648
- Ptcd1: (TS27, RNA in situ) PMID:16033648; (TS21, RNA in situ) PMID:16033648
- Ptcd2: (TS27, RNA in situ) PMID:16033648; (TS21, RNA in situ) PMID:16033648
- Ptcd3: (TS28, knock-in reporter) PMID:24194600
- Ptch1: (TS28, RT-PCR) PMID:16934747; (TS28, RNA in situ) PMID:11748155; 1 more
- Ptch2: (TS28, RT-PCR); (TS28, RNA in situ) PMID:16602821; 1 more
- Ptchd1: (TS26, RT-PCR) PMID:28416808; (TS28, RT-PCR) PMID:28416808
- Ptdss1: (TS22, RNA in situ) PMID:14681479
- Pten (phosphatase and tensin homolog): (TS28, RNA in situ) PMID:16602821
- Ptf1a: (TS28, RNA in situ) PMID:16602821
- Ptgdr: (TS28, RT-PCR)
- Ptger1: (TS28, RT-PCR)
- Ptger3: (TS28, RT-PCR)
- Ptger4: (TS28, RNA in situ) PMID:16602821
- Ptgis: (TS22, RNA in situ) PMID:14681479
- Ptgs1: (TS22, RNA in situ) PMID:14681479
- Ptk2: (TS28, RT-PCR); (TS22, western) PMID:28935710
- Ptma: (TS28, RNA in situ) PMID:16602821
- Ptms: (TS28, knock-in reporter) PMID:24194600
- Ptn: (TS28, RNA in situ) PMID:16602821; (TS28, RT-PCR)
- Ptpn11: (TS28, RT-PCR)
- Ptpn12: (TS28, RNA in situ) PMID:15226823
- Ptpn18: (TS28, RT-PCR)
- Ptpn23: (TS28, knock-in reporter) PMID:19378249; (TS20, knock-in reporter) PMID:19378249
- Ptpn5: (TS28, RNA in situ) PMID:16602821
- Ptpra: (TS21, immunohistochemistry) PMID:8887319; (TS21, RNA in situ) PMID:8887319; 2 more
- Ptprd (protein tyrosine phosphatase receptor type D): (TS26, RT-PCR) PMID:27984743; (TS26, RT-PCR) PMID:31914388; 14 more
- Ptprf: (TS22, RNA in situ) PMID:9784606; (TS24, RNA in situ) PMID:9784606
- Ptprg: (TS28, knock-in reporter) PMID:16782895; (TS28, RNA in situ) PMID:16602821
- Ptprk (protein tyrosine phosphatase receptor type K): (TS28, RNA in situ) PMID:9510027; (TS28, RNA in situ) PMID:16602821; 1 more
- Ptprm: (TS28, RNA in situ) PMID:9510027; (TS22, RNA in situ) PMID:14681479; 1 more
- Ptpro: (TS23, RNA in situ) PMID:21267068; (TS28, RT-PCR); 1 more
- Ptprs: (TS28, RNA in situ) PMID:15226823; (TS28, RNA in situ) PMID:16602821; 1 more
- Ptprt: (TS22, RNA in situ) PMID:14681479
- Ptpru: (TS20, RNA in situ) PMID:9510027; (TS28, knock-in reporter) PMID:24194600; 2 more
- Ptprz1: (TS28, RNA in situ) PMID:16602821; (TS28, knock-in reporter) PMID:9655611; 1 more
- Pts: (TS22, RNA in situ) PMID:14681479; (TS28, knock-in reporter) PMID:24194600; 1 more
- Pttg1: (TS28, RNA in situ) PMID:16602821; (TS20, RT-PCR) PMID:29184203
- Pttg1ip: (TS22, RNA in situ) PMID:14681479
- Pum1: (TS23, RT-PCR) PMID:34678304; (TS27, RNA in situ) PMID:16033648; 1 more
- Pum2: (TS23, RT-PCR) PMID:34678304
- Pura: (TS22, RNA in situ) PMID:14681479; (TS28, immunohistochemistry) PMID:18413649
- Pus7 (pseudouridylate synthase 7): (TS26, RT-PCR) PMID:27984743
- Pvalb: (TS28, immunohistochemistry) PMID:15452856; (TS28, immunohistochemistry) PMID:29659809; 7 more
- Pxn: (TS23, western) PMID:28935710; (TS21, western) PMID:28935710; 2 more
- Pycr1: (TS22, RNA in situ) PMID:14681479
- Pycr2: (TS22, RNA in situ) PMID:14681479
- Pygb: (TS28, RNA in situ) PMID:16602821; (TS22, RNA in situ) PMID:14681479
- Pygl: (TS25, RT-PCR) PMID:27215380
- Pygm (muscle glycogen phosphorylase): (TS25, RT-PCR) PMID:27215380
- Pygo1: (TS27, RNA in situ) PMID:15618518
- Pyroxd1: (TS28, RNA in situ) PMID:16602821
- Qars1: (TS22, RNA in situ) PMID:14681479
- Qdpr: (TS22, RNA in situ) PMID:14681479
- Qki: (TS27, RNA in situ) PMID:16033648; (TS21, RNA in situ) PMID:16033648
- Qrsl1: (TS20, RT-PCR) PMID:31097699
- Qtrt1: (TS22, RNA in situ) PMID:14681479
- Rab11b (RAB11B, member RAS oncogene family): (TS28, western) PMID:42072352
- Rab11fip5: (TS28, knock-in reporter) PMID:24194600
- Rab18 (RAB18, member RAS oncogene family): (TS28, RNA in situ) PMID:16602821; (TS27, RT-PCR) PMID:26879639; 8 more
- Rab23 (RAB23, member RAS oncogene family): (TS23, immunohistochemistry) PMID:29420702; (TS28, western) PMID:29420702; 4 more
- Rab24: (TS28, knock-in reporter) PMID:24194600
- Rab27b: (TS28, knock-in reporter) PMID:24194600
- Rab31: (TS28, immunohistochemistry) PMID:19725050
- Rab34 (RAB34, member RAS oncogene family): (TS28, knock-in reporter) PMID:24194600
- Rab36: (TS28, knock-in reporter) PMID:24194600
- Rab3c: (TS28, knock-in reporter) PMID:24194600; (TS23, RNA in situ) PMID:11573517
- Rab3d: (TS23, RNA in situ) PMID:21267068
- Rab3ip: (TS28, knock-in reporter) PMID:24194600
- Rab40c: (TS28, knock-in reporter) PMID:24194600
- Rab4a: (TS28, knock-in reporter) PMID:24194600
- Rab5a: (TS28, western) PMID:42072352
- Rab5b: (TS28, RNA in situ) PMID:16602821
- Rab8a: (TS23, RT-PCR) PMID:30626697
- Rabac1 (Rab acceptor 1 (prenylated)): (TS28, knock-in reporter) PMID:24194600
- Rac1: (TS28, RNA in situ) PMID:16602821
- Racgap1: (TS28, RNA in situ) PMID:15226823; (TS28, knock-in reporter) PMID:11287179
- Rack1: (TS21, RNA in situ) PMID:16414032; (TS28, immunohistochemistry) PMID:16414032; 2 more
- Rad1: (TS28, knock-in reporter) PMID:24194600
- Rad17: (TS28, RT-PCR) PMID:34746147; (TS26, RT-PCR) PMID:34746147
- Rad21: (TS22, RNA in situ) PMID:14681479; (TS26, RT-PCR) PMID:34746147; 2 more
- Rad51: (TS28, RT-PCR) PMID:22305526; (TS28, RT-PCR) PMID:34746147; 6 more
- Rad54b: (TS22, RNA in situ) PMID:14681479
- Rad9a: (TS26, RT-PCR) PMID:34746147; (TS28, RT-PCR) PMID:34746147
- Raf1: (TS28, northern) PMID:1690378; (TS28, RT-PCR) PMID:12133899
- Rai1: (TS28, knock-in reporter) PMID:17517686; (TS28, RNA in situ) PMID:16602821
- Ralgapb: (TS28, RNA in situ) PMID:16602821
- Ralgds: (TS28, RNA in situ) PMID:15226823
- Raly: (TS28, western) PMID:30354839; (TS26, western) PMID:30354839; 3 more
- Ramp1: (TS28, knock-in reporter) PMID:24194600
- Ran: (TS21, RNA in situ) PMID:11900983; (TS23, RNA in situ) PMID:16919471; 1 more
- Ranbp1: (TS28, immunohistochemistry) PMID:14614146; (TS28, RT-PCR) PMID:14614146
- Ranbp2: (TS28, western) PMID:31427429; (TS27, western) PMID:31427429; 1 more
- Ranbp3: (TS27, RNA in situ) PMID:16033648; (TS21, RNA in situ) PMID:16033648
- Rangap1 (RAN GTPase activating protein 1): (TS24, western) PMID:27717094; (TS26, western) PMID:27717094; 4 more
- Rap1a: (TS24, western) PMID:25721469
- Rap1b: (TS24, western) PMID:25721469
- Rap1gap2: (TS28, western) PMID:22732430
- Rap1gds1: (TS28, RNA in situ) PMID:15226823
- Rap2b: (TS28, knock-in reporter) PMID:24194600
- Rapgef1: (TS28, knock-in reporter) PMID:24194600; (TS20, RNA in situ) PMID:18506028
- Rapgef5: (TS22, RNA in situ) PMID:31163262; (TS22, RNA in situ) PMID:20436929; 1 more
- Rapgef6: (TS26, RT-PCR) PMID:27984743
- Rapsn: (TS28, RNA in situ) PMID:16602821
- Rara: (TS28, RT-PCR); (TS27, immunohistochemistry) PMID:8174226; 2 more
- Rarb: (TS22, RNA in situ) PMID:30635555; (TS27, immunohistochemistry) PMID:8174226; 1 more
- Rarg: (TS24, immunohistochemistry) PMID:8174226; (TS22, RNA in situ) PMID:21122108; 1 more
- Rars1: (TS22, RNA in situ) PMID:14681479
- Rars2: (TS22, RNA in situ) PMID:14681479
- Rasa1: (TS28, knock-in reporter) PMID:24194600
- Rasa3: (TS28, knock-in reporter) PMID:24194600
- Rasgrf1: (TS22, RNA in situ) PMID:14681479; (TS28, RNA in situ) PMID:16602821
- Rasl10b: (TS28, knock-in reporter) PMID:17984325; (TS23, RNA in situ) PMID:17984325
- Raver2: (TS21, RNA in situ) PMID:16033648
- Rb1: (TS28, RT-PCR) PMID:34746147; (TS20, western) PMID:23622063; 1 more
- Rb1cc1: (TS26, western) PMID:29099309; (TS27, western) PMID:29099309
- Rbbp5: (TS22, western) PMID:23178126
- Rbck1: (TS28, RNA in situ) PMID:16602821
- Rbfox1: (TS25, RT-PCR) PMID:32431595; (TS26, western) PMID:19564422; 18 more
- Rbfox2: (TS24, western) PMID:19564422; (TS21, western) PMID:19564422; 3 more
- Rbfox3: (TS23, western) PMID:34046991; (TS21, immunohistochemistry) PMID:18848628; 57 more
- Rbks: (TS25, RT-PCR) PMID:27215380
- Rbl1: (TS28, RT-PCR) PMID:34746147; (TS26, RT-PCR) PMID:34746147
- Rbl2: (TS28, knock-in reporter) PMID:24194600; (TS26, RT-PCR) PMID:34746147; 1 more
- Rbm10: (TS27, RNA in situ) PMID:16033648; (TS21, RNA in situ) PMID:16033648
- Rbm11: (TS21, RNA in situ) PMID:16033648; (TS27, RNA in situ) PMID:16033648; 1 more
- Rbm12: (TS27, RNA in situ) PMID:16033648; (TS21, RNA in situ) PMID:16033648
- Rbm12b1: (TS27, RNA in situ) PMID:16033648; (TS21, RNA in situ) PMID:16033648
- Rbm14: (TS21, RNA in situ) PMID:16033648; (TS27, RNA in situ) PMID:16033648
- Rbm15: (TS27, RNA in situ) PMID:16033648; (TS21, RNA in situ) PMID:16033648
- Rbm15b: (TS21, RNA in situ) PMID:16033648; (TS27, RNA in situ) PMID:16033648
- Rbm17: (TS27, RNA in situ) PMID:16033648
- Rbm18 (RNA binding motif protein 18): (TS21, RNA in situ) PMID:16033648; (TS27, RNA in situ) PMID:16033648
- Rbm19: (TS21, RNA in situ) PMID:16033648; (TS27, RNA in situ) PMID:16033648
- Rbm22: (TS28, knock-in reporter) PMID:24194600; (TS27, RNA in situ) PMID:16033648; 1 more
- Rbm25: (TS21, RNA in situ) PMID:16033648; (TS27, RNA in situ) PMID:16033648
- Rbm26: (TS21, RNA in situ) PMID:16033648; (TS27, RNA in situ) PMID:16033648
- Rbm27: (TS27, RNA in situ) PMID:16033648
- Rbm28 (RNA binding motif protein 28): (TS27, RNA in situ) PMID:16033648; (TS21, RNA in situ) PMID:16033648
- Rbm3: (TS21, RNA in situ) PMID:16033648; (TS27, RNA in situ) PMID:16033648
- Rbm34: (TS28, knock-in reporter) PMID:24194600
- Rbm38: (TS21, RNA in situ) PMID:16033648
- Rbm39 (RNA binding motif protein 39): (TS21, RNA in situ) PMID:16033648; (TS28, RNA in situ) PMID:16602821; 1 more
- Rbm4: (TS21, RNA in situ) PMID:16033648; (TS27, RNA in situ) PMID:16033648; 1 more
- Rbm41 (RNA binding motif protein 41): (TS27, RNA in situ) PMID:16033648; (TS21, RNA in situ) PMID:16033648
- Rbm43: (TS21, RNA in situ) PMID:16033648
- Rbm45 (RNA binding motif protein 45): (TS21, RNA in situ) PMID:16033648; (TS27, RNA in situ) PMID:16033648
- Rbm4b: (TS28, knock-in reporter) PMID:24194600; (TS27, RNA in situ) PMID:16033648
- Rbm5 (RNA binding motif protein 5): (TS21, RNA in situ) PMID:16033648; (TS27, RNA in situ) PMID:16033648
- Rbm6: (TS27, RNA in situ) PMID:16033648
- Rbm8a: (TS27, RNA in situ) PMID:16033648; (TS26, western) PMID:26094033; 5 more
- Rbms1 (RNA binding motif, single stranded interacting protein 1): (TS28, knock-in reporter) PMID:24194600; (TS28, RNA in situ) PMID:16602821; 1 more
- Rbms2: (TS21, RNA in situ) PMID:16033648; (TS27, RNA in situ) PMID:16033648
- Rbmx (RNA binding motif protein, X chromosome): (TS21, RNA in situ) PMID:16033648; (TS27, RNA in situ) PMID:16033648
- Rbmxl1: (TS21, RNA in situ) PMID:16033648; (TS27, RNA in situ) PMID:16033648
- Rbmxl2: (TS27, RNA in situ) PMID:16033648; (TS21, RNA in situ) PMID:16033648
- Rbmy: (TS27, RNA in situ) PMID:16033648; (TS21, RNA in situ) PMID:16033648
- Rbp1: (TS28, RNA in situ) PMID:16602821
- Rbp4: (TS28, RNA in situ) PMID:16602821
- Rbpms: (TS27, RNA in situ) PMID:16033648; (TS21, RNA in situ) PMID:16033648
- Rbpms2: (TS27, RNA in situ) PMID:16033648; (TS22, RNA in situ) PMID:20436479
- Rcan1: (TS22, RNA in situ) PMID:14681479; (TS27, RNA in situ) PMID:11231093; 1 more
- Rcan2: (TS28, RNA in situ) PMID:16602821; (TS28, immunohistochemistry) PMID:21862448
- Rcc2: (TS28, knock-in reporter) PMID:24194600
- Rcor1: (TS21, RNA in situ) PMID:21122108
- Rcor2: (TS28, RNA in situ) PMID:16602821
- Rdh10 (retinol dehydrogenase 10 (all-trans)): (TS25, RT-PCR) PMID:29029363
- Rdh13: (TS22, RNA in situ) PMID:14681479
- Rdm1: (TS21, RNA in situ) PMID:16033648; (TS27, RNA in situ) PMID:16033648
- Rdx: (TS28, knock-in reporter) PMID:24194600
- Rec8: (TS22, RNA in situ) PMID:14681479
- Recql4: (TS22, RNA in situ) PMID:14681479
- Reln: (TS22, immunohistochemistry) PMID:12925587; (TS22, immunohistochemistry) PMID:25085881; 45 more

Identifier: EMAPA:17544
Parent terms: part of telencephalon; part of cerebral hemisphere gray matter
Child terms with annotated genes: cerebral cortex mantle layer (267); cerebral cortex marginal layer (387); cerebral cortex ventricular layer (2597); cortical subplate (267); cerebral cortex subventricular zone (1249); cerebral cortex ventricular zone (176); cortical plate (2464); cerebral cortex intermediate zone (978); cerebral cortex marginal zone (90); neocortex (3261); cerebral cortex vascular element (32); cortical preplate (98)
